Cell type: Vascular smooth muscle cells
Species: Homo sapiens
Database: PanglaoDB
Organ: Smooth muscle
Germ layer: Mesoderm

Other markers (6):
PDGFRB TBX18 SEMA3D WT1 ACTA2 MYH11
